# TG(24:1(15Z)/20:3n6/24:1(15Z))

Organism: Homo sapiens
Source: Harmonizome dataset HMDB Metabolites of Enzymes
Set type: metabolite
Association: protein-metabolite associations by manual literature curation
Measurement: association by literature curation

Genes (34):
APOA5, PNPLA3, MOGAT1, APOA1, CPT2, MGLL, MTTP, LPL, CD36, PNLIP, APOE, SLC27A1, LIPF, CEL, PNPLA4, PNLIPRP2, LIPA, CES1, PNLIPRP1, P4HB, CETP, CPT1A, LIPG, APOB, CPT1B,
APOC3, APOA4, DGAT1, DGAT2, PLB1, MOGAT3, LIPC, LIPE, MOGAT2

Link: http://www.hmdb.ca/metabolites/HMDB52205
